GO term: ornithine carbamoyltransferase activity
Species: Mus musculus
Database: Gene Ontology annotations
Description: Catalysis of the reaction: carbamoyl phosphate + L-ornithine = phosphate + L-citrulline.
Identifier: GO:0004585
Parent terms: is a carboxyl- or carbamoyltransferase activity
Aspect: molecular function
Evidence codes: IBA biological aspect of ancestor; IEA electronic annotation; ISO sequence orthology; ISS sequence or structural similarity

Genes annotated directly (1):
- Otc (ornithine transcarbamylase): enables, IEA; ISS; IBA; ISO
